Relations of Homo sapiens GPAT4 in MSigDB transcription factor motif sets, through Pathway Commons

GPAT4 has its expression controlled by HNF4A; LEF1; SP1.